Organism: Rattus norvegicus
Source: miEAA, SM2miR mature

microRNAs (4):
rno-miR-21-5p, rno-miR-221-3p, rno-miR-222-3p, rno-miR-429

microRNA set: 3-methylcholanthrene (MC)
